Compound: ciprofloxacin
Species: Rattus norvegicus
Database: DrugCentral

Targets (17):
- Gabrg1 (gamma-aminobutyric acid type A receptor subunit gamma 1): pIC50 6.39; ion channel
- Gabrb2 (gamma-aminobutyric acid type A receptor subunit beta 2): pIC50 6.39; ion channel
- Gabra1 (gamma-aminobutyric acid type A receptor subunit alpha 1): pIC50 6.39; ion channel
- Gabra3 (gamma-aminobutyric acid type A receptor subunit alpha 3): pIC50 6.39; ion channel
- Gabrb3 (gamma-aminobutyric acid type A receptor subunit beta 3): pIC50 6.39; ion channel
- Gabrg2 (gamma-aminobutyric acid type A receptor subunit gamma 2): pIC50 6.39; ion channel
- Gabra5 (gamma-aminobutyric acid type A receptor subunit alpha 5): pIC50 6.39; ion channel
- Gabrp (gamma-aminobutyric acid type A receptor subunit pi): pIC50 6.39; ion channel
- Hrh3 (histamine receptor H3): pKi 9.18; gpcr
- Gabra6 (gamma-aminobutyric acid type A receptor subunit alpha6): pIC50 6.39; ion channel
- Gabra2 (gamma-aminobutyric acid type A receptor subunit alpha 2): pIC50 6.39; ion channel
- Gabrb1 (gamma-aminobutyric acid type A receptor subunit beta1): pIC50 6.39; ion channel
- Gabrq (gamma-aminobutyric acid type A receptor subunit theta): pIC50 6.39; ion channel
- Gabrd (gamma-aminobutyric acid type A receptor subunit delta): pIC50 6.39; ion channel
- Gabre (gamma-aminobutyric acid type A receptor subunit epsilon): pIC50 6.39; ion channel
- Gabra4 (gamma-aminobutyric acid type A receptor subunit alpha 4): pIC50 6.39; ion channel
- Gabrg3 (gamma-aminobutyric acid type A receptor subunit gamma 3): pIC50 6.39; ion channel
